# ABprpppppaa

Organism: Caenorhabditis elegans
Source: WormBase anatomy annotations

Embryonic cell of pedigree ABprpppppaa.

Genes expressed here (7):
- elt-6 (Transcription factor elt-6): WBPaper00004833
- hcp-3 (Histone H3-like centromeric protein hcp-3): uncertain, WBPaper00005281
- pal-1 (Homeobox protein pal-1): WBPaper00004499
- pha-4 (Defective pharyngeal development protein 4): WBPaper00031983
- egl-18 (Putative transcription factor egl-18): WBPaper00004833
- unc-130 (Forkhead box protein unc-130): WBPaper00040986
- ten-1 (EGF-like domain-containing protein;Teneurin-1;Tox-GHH domain-containing protein): WBPaper00025239

Identifier: WBbt:0006138
Parent terms: is a body wall muscle cell from AB lineage; is a embryonic cell; is a VMR
